# granulocyte activation

Organism: Homo sapiens
Source: Harmonizome dataset GO Biological Process Annotations 2025
Set type: biological process
Association: gene-biological process associations from curated gene annotations
Measurement: association by literature curation

The change in morphology and behavior of a granulocyte resulting from exposure to a cytokine, chemokine, cellular ligand, or soluble factor. (Gene Ontology, GO_0036230)

Genes (14):
- KMT2E (lysine methyltransferase 2E (inactive))
- F2RL1 (F2R like trypsin receptor 1)
- IL15 (interleukin 15)
- PREX1 (phosphatidylinositol-3,4,5-trisphosphate dependent Rac exchange factor 1)
- CTSG (cathepsin G)
- FCAR (Fc alpha receptor)
- CXCL8 (C-X-C motif chemokine ligand 8)
- CCL5 (C-C motif chemokine ligand 5)
- CXCR2 (C-X-C motif chemokine receptor 2)
- CXCL6 (C-X-C motif chemokine ligand 6)
- ANXA1 (annexin A1)
- PRKCD (protein kinase C delta)
- CHAMP1 (chromosome alignment maintaining phosphoprotein 1)
- AIFM2 (AIF family member 2, ferroptosis suppressor)

Link: http://amigo.geneontology.org/amigo/term/GO:0036230
